GO term: voltage-gated potassium channel activity
Species: Drosophila melanogaster
Database: Gene Ontology annotations
Description: Enables the transmembrane transfer of a potassium ion by a voltage-gated channel. A voltage-gated channel is a channel whose open state is dependent on the voltage across the membrane in which it is embedded.
Identifier: GO:0005249
Synonyms: voltage gated potassium channel activity; voltage-dependent potassium channel activity; voltage-gated potassium ion channel activity; voltage-sensitive potassium channel
Parent terms: is a potassium channel activity; is a voltage-gated monoatomic cation channel activity
Child terms with annotated genes: inward rectifier potassium channel activity (4); delayed rectifier potassium channel activity (4); outward rectifier potassium channel activity (13)
Aspect: molecular function
Evidence codes: IBA biological aspect of ancestor; IDA direct assay; IEA electronic annotation; NAS non-traceable author statement; TAS traceable author statement

Genes annotated directly (11):
- eag (ether a go-go): enables, TAS PMID:10798390; IDA PMID:9497369; IEA; IBA
- Elk (Eag-like K[+] channel): enables, NAS PMID:10798390; IEA; IBA
- Hk (Hyperkinetic): enables, IEA
- Ih (I[[h]] channel): enables, IEA; IBA
- KCNQ (KCNQ potassium channel): enables, IEA; IBA
- sei (seizure): enables, NAS PMID:10798390; IEA
- Sh (Shaker): enables, TAS PMID:10798390; IEA
- Shab (Shaker cognate b): enables, TAS PMID:10798390; IEA
- Shal (Shaker cognate l): enables, TAS PMID:10798390; IEA
- Shaw (Shaker cognate w): enables, TAS PMID:10798390; IEA
- Shawl (Shaw-like): enables, IEA

Further genes annotated to more specific terms (15):
CG10864 CG1688 CG34396 CG42340 CG42594 CG43155 galene Irk1 Irk2 Irk3 Ork1 sand SLO2 Task6 Task7
